Organism: Mus musculus
Source: miEAA, GO Annotations indirect mature

microRNAs (8):
- mmu-miR-10a-5p
- mmu-miR-10b-5p
- mmu-miR-1249-3p
- mmu-miR-1912-3p
- mmu-miR-3082-5p
- mmu-miR-339-5p
- mmu-miR-665-3p
- mmu-miR-706

microRNA set: visceral mesoderm-endoderm interaction involved in midgut development (GO:0007495)
